endoplasmic reticulum exit site
Saccharomyces cerevisiae S288C, Gene Ontology annotations

An endoplasmic reticulum part at which COPII-coated vesicles are produced.

Identifier: GO:0070971
Synonyms: ER exit site; transitional ER
Parent terms: is a cellular anatomical structure; part of endoplasmic reticulum
Aspect: cellular component
Evidence codes: IBA biological aspect of ancestor; IDA direct assay

Genes annotated directly (7):
- ATG2 (Atg2p): is active in, IDA PMID:23904270
- SAR1 (Arf family GTPase SAR1): is active in, IBA | located in, IDA PMID:22675024
- SEC13 (GTPase-activating protein SEC13): is active in, IDA PMID:40699735
- SEC16 (COPII coat assembly protein SEC16): is active in, IBA | located in, IDA PMID:22675024
- SEC21 (coatomer subunit gamma): is active in, IDA PMID:40699735
- SEC22 (SNAP receptor SEC22): is active in, IDA PMID:40699735
- SVF1 (Svf1p): located in, IDA PMID:36897280

Genes annotated directly: is active in, IBA (6):
NEL1 SEC23 SEC24 SEC31 SFB2 SFB3
